# PD230896

Organism: Homo sapiens
Source: Probes & Drugs

Targets (9):
- TGR: biochemical pActivity 4.75
- RORC (RAR related orphan receptor C): biochemical pActivity 5.25
- L3MBTL1 (L3MBTL histone methyl-lysine binding protein 1): biochemical pActivity 4.55
- ALOX12 (arachidonate 12-lipoxygenase, 12S type): biochemical pActivity 4.95
- ALOX15 (arachidonate 15-lipoxygenase): biochemical pActivity 5.4
- USP2 (ubiquitin specific peptidase 2): biochemical pActivity 4.65
- GAA (alpha glucosidase): biochemical pActivity 5.0
- PTPN11 (protein tyrosine phosphatase non-receptor type 11): biochemical pActivity 6.35
- ALDH1A1 (aldehyde dehydrogenase 1 family member A1): biochemical pActivity 5.1
